# FOXC1 (forkhead box C1)

Organism: Homo sapiens
Source: ChEA3 tissue library, osteoblast
Content: genes co-expressed with the factor in samples of this tissue

Co-expressed genes (300):
FGF7, HDAC4, CAMK1D, LEPR, DOK6, SESTD1, SNX21, IGFBP5, SLC2A12, SIK2, ADCY2, GALNT1, ARHGAP21, EYA4, COL14A1, USP25, CYBRD1, ST6GALNAC2, SESN3, OLFML1, C6orf89, ZNF664, RP11-96C23.11, IGF1, MDFIC,
RBMS1, ANK2, VWA5A, SETBP1, PLCE1, KLF3, SLC23A2, ALDH3A2, MID1, CNTNAP2, RNF13, JAKMIP3, GNAL, CCPG1, BMS1P3, ZC3H12B, TMOD3, CEP68, GMDS, GHR, SLC30A1, OLFML2A, GABPA, KLF4, SCML2P2,
NAB1, TRAM1, CHRD, FAM13C, MEGF9, ARHGAP5, SULF2, SLC5A9, RP11-266L9.6, KLHL13, LMBRD1, ZNF704, RSPO2, FAM8A1, PLCL1, MLXIPL, FOXP2, PTPRG, ITGBL1, FAT4, PRRX1, CEP126, AHCYL2, RCBTB2, ECRG4,
LRRC8D, GAB1, IGF1R, SERAC1, LAMP5, FMOD, SLC12A1, PLSCR4, RAET1E, HMCN1, MYLIP, ZNF181, ZNF521, CDC50B, BICRAL, CYP2U1, RP11-310H4.6, FXYD1, FLRT2, FLRT3, ACOT12, NANOS1, OMD, SYBU, FYRD1,
EPHX1, TMEM50A, MAN1C1, CPZ, TFAMP1, FGF14, CYP4X1, GMNC, PLPP3, NEO1, FAM20B, FGF18, RCAN2, CYYR1, KAZN, CARF, SIPA1L2, TRABD2B, RNASEL, GPRC5A, ZNF503, GPR37, CHPT1, FRMD4B, PGAP1,
PLEKHM3, INSRR, CCNI, FAM110B, ALCAM, GRIK1, ZNF621, AHR, NAALADL2, GPR78, DISP1, NEK1, ADD3, TLL2, RIMS3, UBTD2, WDR35, ECM2, PDE5A, AMY2B, ABCA8, CHMP1B, RP11-266L9.3, ULK2, GPR20,
FBXL7, SLC30A4, NHLRC2, BMPR1A, LRRN4CL, KCND3, LCMT1, PER3, MN1, SMIM14, TNXB, TTBK2, TSPAN11, SLC4A4, JAM3, SAV1, TOR1AIP1, PPM1A, FGF9, SLITRK6, PDCD4, TCTN1, PLXNA2, AMACR, TOX,
SPPL2A, ZBED3, LURAP1L, TCEA1, KIF28P, BTC, THEM5, PEAK1, RP11-1042B17.2, ABCC1, RIMS4, ZMAT3, ZNF615, TBC1D5, SLC35A1, IFT80, FNDC1, RAB30, MYLK4, PAX1, SMTNL2, NTRK2, PTGER4, CACNA2D3, NKAIN2,
AMZ2P1, KBTBD7, CXCL16, SH3YL1, BMI1, EMC2, TIMP2, FBN1, PIEZO2, TCF7L2, HGSNAT, IQSEC1, ADAMTS5, PALM, C5, RANBP9, RNF103, HLF, ARHGAP32, GTF2IRD2B, SYT11, PROSER2, HEATR5A, TNRC6C, RP11-73B2.6,
XPOT, RALGAPA1, TEAD1, ZFP90, ARHGEF10, DIS3L, NPR3, MPPE1, GPCPD1, NPNT, COL12A1, KIAA1143, PRTN3, PRDM6, PI16, DCN, RALGPS1, ZNF10, RP11-30L15.4, TGM5, CYP1B1, ELK4, KLHDC7B, C11orf87, RBM43,
ARNT, PIGK, SERPINI1, ZBTB37, SGK2, PCDHGB7, ABCA3, GUCY1B1, ENTPD8, ZNF501, ZDHHC14, LRRC49, SGMS1, DIRAS2, MBP, NGEF, LRP11, PHKB, LAMB2, ESYT2, IL1RAP, TMEM170B, ZNF302, CLIP4, WASL,
RP11-212D19.5, PRKAR1A, OGN, DAPK1, KIAA0319, ZNF624, JMY, PCDHB13, AUTS2, GLIS2, MAF, ZFP28, EFCAB7, TOB1, KRT87P, KRT86, GTF2I, LRCH3, EPS15, LHCGR, ZNF204P, SMAD6, KIAA0232, TMX4, UNC5D
